Organism: Mus musculus
Source: Gene Ontology annotations
Aspect: biological process
Evidence codes: IGI genetic interaction; IMP mutant phenotype

Genes annotated directly (3):
- C3 (complement component 3): acts upstream of or within, IGI with Csmd1 PMID:31604923
- Csmd1 (CUB and Sushi multiple domains 1): acts upstream of or within, IGI with C3 PMID:31604923
- Lhx1 (LIM homeobox protein 1): involved in, IMP PMID:14695376

Further genes annotated to more specific terms (2):
Cdh1, Errfi1

GO term: oviduct epithelium development
The progression of the oviduct epithelium over time from its initial formation to the mature structure. An oviduct is a tube through which an ova passes from the ovary to the uterus, or from the ovary to the outside of the organism. The oviduct epithelium is the specialized epithelium that lines the oviduct.
Identifier: GO:0035846
Parent terms: is a developmental process involved in reproduction; is a epithelium development; part of oviduct development
Child terms with annotated genes: uterine epithelium development (3)
